immunodeficiency 109 with lymphoproliferation
Homo sapiens, GenCC gene-disease validity submissions

Identifier: MONDO:0859526

Genes (1):
- TNFRSF9 (TNF receptor superfamily member 9): moderate (autosomal recessive, Ambry Genetics); definitive (autosomal recessive, ClinGen) PMID:9464265 PMID:12023342; strong (autosomal recessive, Labcorp Genetics (formerly Invitae)) PMID:282570 PMID:30872117; strong (autosomal recessive, PanelApp Australia) PMID:30872117 PMID:31501153; 1 more
